ZNF560 (zinc finger protein 560)
Homo sapiens, ChEA3 tissue library, osteoblast

Content: genes co-expressed with the factor in samples of this tissue

Co-expressed genes (300):
DHDH, LCE1C, RPL7AP66, GNA15, PDYN, KLRC3, RBP7, TMEM52, CRYBG2, RPS3AP47, SYCE1L, RP11-343H5.4, HBQ1, CALHM6, LINGO4, OR10J6P, AC138517.5, CLPSL1, RXRG, RPL24P7, RP11-508N22.6, KRT222, RP11-158C21.2, RPS2P46, NEURL3,
AC073135.3, EPCAM, ATP5MC1P4, HMSD, STOML3, AC007969.5, AC004129.7, RP11-244H18.4, SCGB1D2, MRPS31, DEFB4B, RP11-10G12.1, RLN2, TCEAL5, RP11-108M9.5, POLR1H, SYCE3, LCE1E, RP11-65N13.6, CATSPER1, APOC3, LHX3, CCL11, BCL2A1, MSMB,
RP11-51O6.1, GNGT2, LRRC26, RP11-476I15.6, REM2, CCL3, LGALS4, XRCC6P4, PI3, HMGN2P31, BATF3, AC131097.4, CCL3L1, MESP1, LGALS7, TREM2, RP11-452G18.2, OLFM3, APOM, CTB-25J19.1, TNNI3, AC090498.1, RHOV, HBA1, TMSB15B,
RP5-1055C14.6, GKAP1, SNX18P23, RP11-83J16.1, MYT1, SATL1, FABP5P10, KRT18P50, ADGRE1, AC006326.3, TRIM51, AC006335.11, GUCA2B, PNLIPRP2, INSM2, CRYBA1, RP13-726E6.2, CFAP141, SMARCE1P3, RP11-613M5.2, RPS24P8, ZNF101P1, IL23R, OR2W5, OR2W6P,
TEX13D, OR2AK2, RP1-181J22.1, RAB44, AC073476.1, C7orf33, RP11-107P7.6, RBMY1J, AC009506.2, HNRNPH1P2, TMSB15A, RPSAP14, OR7E145P, BORCS7-ASMT, AC010412.1, AC022405.1, FTH1P7, KRT126P, C18ORF21, AF228730.5, DHFRP2, KRT18P43, RP11-399L7.3, RP11-463J7.3, RPSAP65,
TRBV7-7, AC009892.2, AC079907.1, AC138623.1, BCRP6, CTB-49A3.1, DUXAP3, FLT1P1, HMGN2P22, LOC401913, MED13P1, MTND1P17, OR4A21P, RBMY1F, RHAG, RP11-104D21.2, RP11-10F11.3, RP11-12N13.2, RP11-191L9.5, RP11-368M16.8, RP11-393B14.2, RP11-424I3.1, RP11-488I4.2, RP11-507F16.1, RP11-812E19.13,
RPL12P5, ELOCP12, ELOCP6, TRAPPC2P7, VN1R65P, SOX14, RP11-630H24.3, GOLGA5P1, RP11-515C16.1, UGT2B28, CYP4F44P, MTCYBP29, GU182352.1, DEFB105A, AC009541.1, RP11-98P2.1, OSBPL9P4, MARK2P5, RP11-158I3.1, OR4A5, RP11-427E4.1, TRAJ42, HMX2, ZNF965P, UBE2WP1,
OR51A8P, OR6C64P, RP1-101K10.4, FRG2IP, OR4C7P, RP11-3K16.1, RP11-639F1.2, RP11-134L4.2, ADAM2, MTCO3P20, TRAJ16, RP11-496B10.1, FAM30B, TMPRSS11E, OR7A15P, RAB28P1, GPR149, PRAP1, RP11-404F10.5, OTOS, MTCO2P31, BCL9P1, IGLV6-57, H4C15, CTD-2396E7.7,
LL22NC03-88E1.17, RP11-549A6.1, CETN1, IGHV1-3, CTD-2014B16.1, POTEM, RPS2P32, GSG1L2, PRSS29P, OR5M13P, RP11-633G11.1, CFAP45, RP11-263C16.2, RNF19BPY, RP11-38C17.1, GC, AC125634.1, DEFT1P, TEX47, RP11-247I13.6, RPS23P6, RP11-321E2.8, RP11-321E2.9, LUZP6, RP11-759A9.2,
RP11-229C3.4, OR4C48P, RP11-358D17.1, RP11-432M8.9, C19orf81, DEFB118, AP001052.1, ACTR3BP2, SIGLEC22P, KRTAP10-2, IGLVIV-66-1, PKP4P1, GSTA9P, ATP23, RP4-765C7.2, CTB-70D19.1, CKS1BP7, DPCD, MTATP6P9, RP11-716D19.1, SUMO2P17, MEIG1, RP5-1128N12.2, SEMG2, RP4-799P18.5,
RP11-134E15.2, RPL7P1, TRIM43B, RP11-690D19.1, RP11-580P21.1, AC004022.8, SAMD7, RP11-169D4.3, AC055733.1, OR4F15, TIGD3, RP1-249H1.3, CTD-2037K23.1, RPA2P2, RPL13AP5, OR1E3, RP11-693I21.1, RPL19P18, RUMY2, RP3-344J20.3, RP11-218F4.2, TUBB8P4, RP11-583F24.3, KRTAP4-4, UGT2B27P,
ABC7-42391500H16.4, OR10Y1P, RP11-210H10__A.1, KRTAP10-12, OR1D3P, LYZL2, ZNF648, CRLF2, ANAPC10, BNIP3P27, ETNPPL, MRPL30P1, SERPINA2, CH17-13I23.3, CKLF, FGFBP3, BEX2, AC004967.7, RP11-521C20.1, DNAJB5P1, FAM184A, TRIM60, CEACAMP9, OR2T35, ARMCX7P
